mitochondrial complex III deficiency nuclear type 1
Mus musculus, Alliance of Genome Resources disease annotations

A mitochondrial complex III deficiency characterized by onset at birth of lactic acidosis, hypotonia, hypoglycemia, failure to thrive, encephalopathy, and delayed psychomotor development and that has material basis in homozygous or compound heterozygous mutation in the nuclear-encoded BCS1L gene on chromosome 2q35.

Identifier: DOID:0080111
Synonyms: MC3DN1
Parent terms: is a mitochondrial complex III deficiency
Evidence codes: IEA electronic annotation; TAS traceable author statement

Associated genes (1):
- Bcs1l (BCS1 homolog, ubiquinol-cytochrome c reductase complex chaperone): implicated via orthology, IEA based on BCS1 (Sce), BCS1L (Hsa), Bcs1 (Dme) | implicated, TAS (Bcs1l<tm1.1Levp>) PMID:28424480
